GO term: macrophage apoptotic process
Species: Rattus norvegicus
Database: Gene Ontology annotations
Description: Any apoptotic process in a macrophage, a mononuclear phagocyte present in a variety of tissues.
Identifier: GO:0071888
Parent terms: is a inflammatory cell apoptotic process; is a myeloid cell apoptotic process; is a leukocyte apoptotic process
Aspect: biological process
Evidence codes: ISO sequence orthology

Genes annotated directly (1):
- Plekho2 (pleckstrin homology domain containing O2): acts upstream of or within, ISO
